Organism: Mus musculus
Source: miEAA, GO Annotations indirect mature

microRNAs (4):
- mmu-miR-124-3p
- mmu-miR-155-5p
- mmu-miR-31-5p
- mmu-miR-133a-3p

microRNA set: aortic valve formation (GO:0003189)
